Cell type: Parietal cells, Gut
Species: Mus musculus
Database: singleCellBase
Papers: Single-cell transcriptome analysis identifies distinct cell types and niche signaling in a primary gastric organoid model
Tissue: Gut

Markers, PMID 30872643 (1):
- Atp4b (ATPase, H+/K+ exchanging, beta polypeptide)
